Organism: Mus musculus
Source: Mouse Genome Informatics, Mammalian Phenotype annotations of single-gene genotypes

Genes whose perturbation gives this phenotype (2):
- Cdkn2a (cyclin dependent kinase inhibitor 2A): Cdkn2a<tm1Rdp>/Cdkn2a<tm1Rdp> PMID:15899789
- Grm1 (glutamate receptor, metabotropic 1): Grm1<Tg(p18A4.B)1352Szc>/0 PMID:12704387

Phenotype: increased cutaneous melanoma incidence
greater than the expected number of a dark-pigmented, usually malignant tumor arising from a melanocyte in the skin, occurring in a specific population in a given time period
Identifier: MP:0010322
Synonyms: increased skin melanoma incidence
Parent terms: is a increased melanoma incidence; is a increased skin tumor incidence
